Term: lymphoma cell
Species: Mus musculus
Database: TISSUES (Jensen lab), knowledge channel; confidence from 1 to 5
Description: A tumor cell of lymphoid tissue.
Identifier: BTO:0000785
Parent terms: is a blood cancer cell
Child terms with annotated genes: B-cell lymphoma cell (5); T-cell lymphoma cell (9)
Aspect: BrendaTissueOBO

Genes annotated directly: confidence 4, UniProtKB-RC (16):
Adcy7, Art1, Art5, Ctr9, Dhfr, Dntt, Eif3a, Grk2, Hdac2, Hnrnpa1, Hnrnpk, Mtf2, Pdcd4, Pomp, Tnfsf14, Top2a

Further genes annotated to more specific terms (14):
- Ube2i (ubiquitin-conjugating enzyme E2I)
- Ssbp3 (single-stranded DNA binding protein 3)
- Senp3 (SUMO/sentrin specific peptidase 3)
- Lcp2 (lymphocyte cytosolic protein 2)
- Sash3 (SAM and SH3 domain containing 3)
- Golga5 (golgin A5)
- Ganab (alpha glucosidase 2 alpha neutral subunit)
- Chrac1 (chromatin accessibility complex 1)
- Pole3 (polymerase (DNA directed), epsilon 3 (p17 subunit))
- Rabac1 (Rab acceptor 1 (prenylated))
- Rnf25 (ring finger protein 25)
- Prkcsh (protein kinase C substrate 80K-H)
- Fyb1 (FYN binding protein 1)
- Rp9 (retinitis pigmentosa 9 (human))
